Organism: Caenorhabditis elegans
Source: Alliance of Genome Resources disease annotations
Evidence codes: IEA electronic annotation

Associated genes (1):
- anoh-1 (Anoctamin): implicated via orthology, IEA based on ANO3 (Hsa)

Disease: dystonia 24
A focal dystonia that is characterized by focal dystonia affecting the neck, laryngeal muscles, and muscles of the upper limbs, and has material basis in autosomal dominant inheritance of heterozygous mutation in the anoctamin 3 (ANO3) gene on chromosome 11p14.
Identifier: DOID:0090052
Synonyms: ANO3-RELATED DISORDER; DYT24
Parent terms: is a autosomal dominant disease; is a focal dystonia
